microRNA set: GO0006977 dna damage response signal transduction by p53 class mediator resulting in cell cycle arrest
Species: Rattus norvegicus
Database: miEAA, miRWalk GO mature

microRNAs (6):
- rno-miR-208a-3p
- rno-miR-30a-5p
- rno-miR-30b-5p
- rno-miR-30c-5p
- rno-miR-30d-5p
- rno-miR-30e-5p
